Organism: Homo sapiens
Source: Harmonizome dataset HMDB Metabolites of Enzymes
Set type: metabolite
Association: protein-metabolite associations by manual literature curation
Measurement: association by literature curation

Genes (34):
MOGAT1 APOA5 LIPE CPT2 PNLIPRP1 PNLIPRP2 P4HB PNLIP SLC27A1 CPT1B CETP LIPA APOC3 CD36 APOA4 MOGAT3 MTTP LIPC LIPF MOGAT2 APOA1 CEL LPL PNPLA4 DGAT2
APOB APOE PNPLA3 PLB1 DGAT1 LIPG CES1 MGLL CPT1A

Set: TG(22:1(13Z)/18:4(6Z,9Z,12Z,15Z)/22:2(13Z,16Z))
Link: http://www.hmdb.ca/metabolites/HMDB51823
